# MP_DECREASED_MEMORY_T_CELL_NUMBER

Organism: Mus musculus
Source: MSigDB 2026.2.Mm, Mammalian Phenotype Ontology

reduction in the number of distinctly differentiated long-lived T cells that have the phenotype CD45RO-positive and CD127-positive

Members (60):
Bach2, Nlrp1a, Dcaf15, Clpp, Itk, Traf3ip3, Hbs1l, Ikbkb, Rras2, Prkdc, Tap2, Tap1, Agk, Ebf1, Nckap1l, Ptprc, Rel, Il7r, Bcl6b, Il15ra, Cog6, Cd44, Nfkb2, Themis, Myc,
Gmds, Irf5, Slc1a5, Bcl3, Tmem127, Fnip1, Nek8, Coro1a, Hmgb1, Il27, Il2rb, Eomes, Psmb11, Ncr1, Ets1, Bcl2l1, Dph6, Klhl6, Zfp335, Elmo1, Tbx21, Bahd1, Diaph1, Siglecg, Batf3,
Tnfsf13b, Samd3, Ppp3cb, Il15, Serpina3g, Nfkbia, Myd88, Card11, Stat2, Nfkb1

Exact source: MP:0008050
